Set: GOBP_SPINAL_CORD_MOTOR_NEURON_DIFFERENTIATION
Species: Homo sapiens
Database: MSigDB 2026.2.Hs, GO biological process
Description: spinal cord motor neuron differentiation
Exact source: GO:0021522

Members (7):
ISL1 LMO4 MDGA2 MNX1 SERTM2 TBX20 ZC4H2
